ME3 (Homo sapiens): relations recorded in curated interaction databases

ME3 interacts with CAB39 (BioGRID) [PMID 35831314]; RHOU (BioGRID) [PMID 26598620]; RUNX1 (IntAct) [PMID 35914814]; TRAF4 (BIND) [PMID 12023963]; TRIM67 (BioGRID) [PMID 36215168].